ATMIN (ATM interactor)
Homo sapiens, ChEA3 tissue library, all tissues

Content: genes co-expressed with the factor in samples of this tissue

Co-expressed genes (300):
ADO, ERMP1, ARF3, ARHGAP35, CAMSAP2, MED13, RAD23B, CLTC, VDAC2P3, CSDE1, ARPP19, ZNF664, TRIM37, DYNLL2, AC007318.5, USP32, RACGAP1, MYH15, PANK3, UBFD1, FUBP3, IPO7, ESRP1, ALS2, MAPKAP1,
CDC42BPB, HECTD1, TCF20, GTF2F1, ICE1, EIF4B, TEX2, TRIP12, FAM168B, DHX9, IPO5, CNOT1, OSBP, CAAP1, ZFYVE9, VEZF1, SSRP1, ECHDC3, PTPN11, NUFIP2, STK39, SP1, NCKAP1, PAFAH1B1, AFF4,
LRPPRC, UBQLN1, SNX12, MAPK6, HDGF, ATXN7L3, PRR22, OR1J1, IGSF3, NOP9, RP11-545E8.1, TMEM64, ZDHHC20, BLTP2, MGAT5, UOX, TWNK, ZNF217, MBTPS1, ETF1, YTHDF1, LRATD2, RYK, DAG1, NCOA3,
FAM199X, HDLBP, SPHAR, CPSF1P1, RPL12, GRHL2, AP1S1, PPP4R2, NAA50, PRKCI, AHCTF1, YWHAG, MTOR, CBX1, SLK, MEX3C, ZFAND3, FXR1, NFE2L1, QSER1, PIK3C2A, KTN1, SPECC1L, TRAF7, CCDC6,
EIF3B, CMTM4, HACD2, DIP2B, RANBP2, ZNF98, RAB15, NRIP1, NUCKS1, PTPA, KPNB1, NEO1, SYNCRIP, SH3GL3, WAPL, SMARCD2, SETD7, IRS1, GOLGA2P7, ESRP2, CDH1, FKBP4, USP7, TJP1, WASL,
DPY19L1, TPT1, FAM20B, CERS2, CHD4, HIPK1, DDB1, FAM120A, FOXK2, CSNK2A3, TASOR2, WDFY1, JPT2, XPO1, FEM1B, CLPTM1L, CDK2AP1, PPP1CC, RALGAPB, ARFGEF2, GTF2IP4, NOMO1, WDR26, PKP4, YES1,
STRN, KCMF1, GPR107, TSPAN17, DYNC1H1, MED13L, LSM14B, GPR156, DLG3, HUWE1, SPTSSB, PDP1, SPRED2, SEMA3C, C6orf120, GTF3C4, OPA1, ZFP91, XPOT, FBXO45, UBE2Q1, ENTR1, ALMS1, GSK3B, MLEC,
KCTD2, EXOC6B, FAM168A, NACC1, WWC2, AKAP11, ICMT, HOXC13, TOMM20, MYO1B, DDX31, CKAP5, GIT1, OCRL, WIZ, TMEM245, EIF4G1, TM9SF3, AHCYL1, KRT80, KIF1C, AKT1, POGK, CTNND1, NUP98,
ITPRID2, SLC38A2, FAT1, FAM24B, OSGIN2, NRAS, EPB41L5, NR1D2, COX6CP13, TRUB1, FDX1P1, BRPF3, GNA13, ZCCHC14, KRT18, UBR5, LIMK1, KRT8, RBM15B, PTPRK, ILRUN, PURB, TEAD4, AP1G1, UBP1,
USO1, AP3D1, STK35, LARP1, OSBPL8, ANAPC1, HOMER1, ASCC3, KCTD3, ERI3, CAPRIN1, OR52D1, MAL2, TMEM183A, DLG1, TEAD1, TOP2B, NSD1, EPC2, GNAS, NUP153, TEAD2, LMTK2, SPIRE1, BMPR2,
RPL9P8, ADGRA3, RAC1, RBM27, GTF2I, SLC38A1, APH1A, ATP9A, SULF2, TRIM33, LRRC59, ATXN1L, BRD7, GID8, UBE3C, FMR1, CSE1L, RP1-152L7.5, EPRS1, RRP1B, LUZP1, TOP1, EEF1A2, TMEM63B, WDR82,
YBX2, EIF4G3, GSE1, STAU1, IARS2, STK24, CCDC47, WDR5, CDC16, EIF3A, CTBP2, AARS1, DDX42, AC008753.3, PRPF8, PRKACB, MID2, UTP15, KIF5B, EP300, TNKS2, MIER3, TBC1D9, ROCK2, ATRN
